# Coxsackievirus A8 VP4 protein

Organism: Homo sapiens
Source: Enrichr library Virus-Host PPI P-HIPSTer 2020
Set type: human proteins that interact, or are predicted to interact, with a virus or viral protein
Resource: http://phipster.org/

Genes (22):
ARHGEF4, ATM, B2M, CMAS, EGFR, GRB2, HLA-DMA, NMT1, OC90, RAD23B, SFN, SQSTM1, SRC, SUMO1, UBC, UBD, YWHAB, YWHAE, YWHAG, YWHAH, YWHAQ, YWHAZ
